FERD3L (Fer3 like bHLH transcription factor)
Homo sapiens, ChEA3, GTEx co-expression library

Content: the 300 genes whose expression follows the factor's most closely across GTEx samples

Co-expressed genes (300):
LINC01960, LUADT1, IL1RAPL2, LINC02104, LINC01787, OR1Q1, PCDHGA11, INSYN2B, GPR176, PLAC1, LINC00595, LINC02915, MDM2, MARCHF4, LINC01204, VASN, PHAX, LINC01031, FRMD6, KIRREL1, GAS6-DT, CSF1, ULBP1, CITED2, TWIST1,
HTR7P1, TRAM2, BRIX1, C6orf52, GUSBP5, PCDHGB8P, SBF2, EIF2AK4, PCDHGB4, LINC00619, IGF2BP2, SNAI2, UTP25, LINC01465, SLC3A2, MIR4527HG, LINC01956, LINC00519, LINC00452, ULBP3, LINC01117, TNFRSF10D, CD109, XPC, RAB3GAP1,
NHLRC1, PCDHGA12, DSEL, EMC1, PCDH18, FBN1, OR7E12P, TRIAP1, YY2, EPRS1, PLXNA1, NLGN4Y-AS1, SRGAP1, DIRC1, STC2, HOXC8, LINC00449, ZAR1L, RPSAP52, LINC01426, RHBDD1, GARS1, PCDHGA10, XPOT, GDF5,
VGLL3, STEAP1B, RCN1, TAF1B, NAV3, PCOLCE, PSAT1, CFL1P1, ACKR4, BCL2L2-PABPN1, LINC00941, PRR16, ADAMTS6, FAT1, GPX8, TWIST2, SNAPC1, ABCE1, GRIN2D, ITPRIPL2, COA7, CMKLR2, FOXD1, CALU, COL6A3,
SMG8, CHML, SNX18, KCNK2, ADM, UQCC4, ZZZ3, ASCC3, CYP7B1, CCL7, RRH, ABL2, LRIT3, KNOP1, SRY, SERPINE2, MED1, LINC02310, MAP2K4P1, RPP40, PRIM2, LINC02015, MIR4258, MME, ZNHIT6,
IARS1, YARS1, REV3L, LINC01861, ZNF621, RPL7L1, IFNE, ZNF501, LINC00517, SWINGN, EDA2R, COL5A2, LINC03124, LINC01111, CTSK, ARSJ, RIMOC1, DCBLD2, PAPPA, PYURF, CCBE1, IL13RA2, MPP4, AZI2, TAF1A-AS1,
PTRH2, STEAP1, PPP1R8, S100A5, LNCTAM34A, PCDHGA7, TARS1, NECTIN3, LINC00601, AEN, HMGA2, THY1, LINC00840, AGAP2-AS1, MIR193A, FN1, LINC01393, MYOSLID, CHAMP1, CENPBD1P, TMX3, RECK, LRP12, HOXC-AS3, TNPO1,
SPIN2A, NT5E, PRKDC, LUZP1, TPBG, TRMT5, MIR199A2, TRAM1, RPLP0P2, LINC01182, TNFSF4, CHRNA9, DCAF13, SP2-AS1, FJX1, SEPTIN11, ZNF578, XG, PALM2AKAP2, SLC6A15, HS3ST3A1, NIP7, DKK1, CDKN1A, LINC01450,
SLC7A11, FGF5, IL31RA, GDF5-AS1, ZBTB12, RFX8, CNTN3, CLEC11A, LINC00525, KLHL9, NIFK, FAF2, HSP90B2P, ANKRD28, C6orf120, MRTO4, TRNP1, FKBP10, CDC42EP3, LOX, SLC35B2, SARS1, FBN2, LINC02454, SHC1,
FBXO22, EXT2, RASAL2-AS1, EXOC4, CCDC80, ANKRD11, DOCK7, RAET1E-AS1, C8orf48, OLFML3, IFIT5, MIR137HG, POMK, METTL13, LNCOG, GEMIN6, CCND1, IGF2BP1, RIC8A, GTF2H3, SIM1, PLOD3, ZBTB38, DHX33, TRUB2,
SLC1A5, ZMAT3, CYP19A1, LINC00960, ZFP69B, FAP, LINC00607, SRP72, MYOF, LINC02383, ESF1, DSE, SLC7A1, SHQ1, UBE3D, RUVBL1, COPS8, ACBD3, CLMP, PRMT6, MAK16, FKBP14, SNORA14B, RPF2, LINC00184,
RPS2P32, UFSP1, BICC1, POLR1A, RND3, RAD1, PRKD1, MIR3156-1, TRIB3, TAS2R31, TSSC2, IRS1, ARHGAP24, RRS1, DNAJC14, QNG1, TRAM2-AS1, ADAMTS2, RDUR, MMP14, MTHFD1L, STXBP5, ADAM9, NAV1, AK6
